Organism: Mus musculus
Source: Alliance of Genome Resources disease annotations
Evidence codes: IEA electronic annotation

Associated genes (1):
- Nars1 (asparaginyl-tRNA synthetase 1): implicated via orthology, IEA based on DED81 (Sce)

Further genes annotated to more specific terms (17):
Bscl2, Sptan1, Bag3, Wars1, Gars1, Trpv4, Hspb1, Hspb2, Fbxo38, Slc5a7, Reep1, Hspb3, Hspb8, Cryab, Cryaa, Emilin1, Dctn1

Disease: autosomal dominant distal hereditary motor neuronopathy
A spinal muscular atrophy that is characterized by progressive distal motor weakness and muscular atrophy of the peripheral nervous system without sensory impairment, that is caused by anterior horn cell degeneration, and that has material basis in autosomal dominant inheritance.
Identifier: DOID:0111198
Synonyms: autosomal dominant dHMN; autosomal dominant distal hereditary motor neuropathy; autosomal dominant distal spinal muscular atrophy
Parent terms: is a autosomal dominant disease; is a spinal muscular atrophy
Child terms with annotated genes: autosomal dominant distal hereditary motor neuronopathy 15 (1); autosomal dominant distal hereditary motor neuronopathy 10 (1); autosomal dominant distal hereditary motor neuronopathy 11 (1); autosomal dominant distal hereditary motor neuronopathy 13 (1); autosomal dominant distal hereditary motor neuronopathy 7 (1); autosomal dominant distal hereditary motor neuronopathy 14 (1); autosomal dominant distal hereditary motor neuronopathy 5 (1); autosomal dominant distal hereditary motor neuronopathy 12 (1); autosomal dominant distal hereditary motor neuronopathy 2 (4); autosomal dominant distal hereditary motor neuronopathy 3 (1); autosomal dominant distal hereditary motor neuronopathy 4 (1); autosomal dominant distal hereditary motor neuronopathy 6 (1); autosomal dominant distal hereditary motor neuronopathy 9 (1); autosomal dominant distal hereditary motor neuronopathy 8 (1)
